microRNA set: negative regulation of macrophage apoptotic process (GO:2000110)
Species: Mus musculus
Database: miEAA, GO Annotations indirect mature

microRNAs (9):
- mmu-miR-1912-3p
- mmu-miR-1958
- mmu-miR-465a-3p
- mmu-miR-465b-3p
- mmu-miR-465c-3p
- mmu-miR-466l-3p
- mmu-miR-669f-3p
- mmu-miR-743a-3p
- mmu-miR-743b-3p
